Organism: Rattus norvegicus
Source: Rat Genome Database disease ontology annotations
Evidence codes: ISO sequence orthology

Genes annotated directly (1):
- Pomgnt2 (protein O-linked mannose N-acetylglucosaminyltransferase 2 (beta 1,4-)): ISO from OMIM; ISO from ClinVar PMID:22958903

Disease: congenital muscular dystrophy-dystroglycanopathy type A8
A congenital muscular dystrophy-dystroglycanopathy type A that has material basis in homozygous or compound heterozygous mutation in POMGNT2 on 3p22.1.
Identifier: DOID:0111231
Synonyms: Congenital muscular dystrophy-dystroglycanopathy with brain and eye anomalies, type A8; MDDGA8; Muscular Dystrophy-Dystroglycanopathy (congenital with brain and eye anomalies), Type A, 8; WALKER-WARBURG SYNDROME, GTDC2-RELATED; Walker-Warburg syndrome or muscle-eye-brain disease GTDC2-related
Parent terms: is a congenital muscular dystrophy-dystroglycanopathy type A
